Organism: Dictyostelium discoideum
Source: Gene Ontology annotations
Aspect: biological process
Evidence codes: IBA biological aspect of ancestor

Genes annotated directly (2):
- DDB_G0289733 (hypothetical protein): involved in, IBA
- DDB_G0289729 (hypothetical protein): involved in, IBA

GO term: sphingoid catabolic process
The chemical reactions and pathways resulting in the breakdown of sphingoids, any of a class of compounds comprising sphinganine and its homologues and stereoisomers, and derivatives of these compounds.
Identifier: GO:0046521
Synonyms: sphingoid breakdown; sphingoid catabolism; sphingoid degradation
Parent terms: is a sphingolipid catabolic process; is a sphingoid metabolic process
